poly-ADP-D-ribose modification-dependent protein binding
Gallus gallus, Gene Ontology annotations

Binding to a protein upon poly-ADP-ribosylation of the target protein.

Identifier: GO:0160004
Parent terms: is a ADP-D-ribose modification-dependent protein binding
Aspect: molecular function
Evidence codes: IEA electronic annotation

Genes annotated directly (3):
- CGAS (cyclic GMP-AMP synthase): enables, IEA
- CHD1L (chromodomain helicase DNA binding protein 1 like): enables, IEA
- HTATSF1 (HIV-1 Tat specific factor 1): enables, IEA
